Compound: PD080684
Species: Homo sapiens
Database: Probes & Drugs

Targets (5):
- MTOR (mechanistic target of rapamycin kinase): biochemical pActivity 7.51; cellular pActivity 6.68
- PIK3CA (phosphatidylinositol-4,5-bisphosphate 3-kinase catalytic subunit alpha): biochemical pActivity 5.21
- PIK3CB (phosphatidylinositol-4,5-bisphosphate 3-kinase catalytic subunit beta): biochemical pActivity 5.07
- PIK3CD (phosphatidylinositol-4,5-bisphosphate 3-kinase catalytic subunit delta): biochemical pActivity 5.4
- PIK3CG (phosphatidylinositol-4,5-bisphosphate 3-kinase catalytic subunit gamma): biochemical pActivity 5.44
